Organism: Homo sapiens
Source: miEAA, NPInter precursor

microRNAs (1):
- hsa-mir-98

microRNA set: DPY19L3
